eperisone
Homo sapiens, DrugCentral

Targets (4):
- CHRM2 (cholinergic receptor muscarinic 2): pKi 6.08; gpcr
- CYP2D6 (cytochrome P450 family 2 subfamily D member 6 (gene/pseudogene)): pIC50 5.31; enzyme
- ADRA2B (adrenoceptor alpha 2B): pKi 5.859; gpcr
- SIGMAR1 (sigma receptor chaperone 1): pKi 8.77; membrane receptor
